GO term: digestive tract morphogenesis
Species: Danio rerio
Database: Gene Ontology annotations
Description: The process in which the anatomical structures of the digestive tract are generated and organized. The digestive tract is the anatomical structure through which food passes and is processed.
Identifier: GO:0048546
Synonyms: alimentary canal morphogenesis; digestive tube morphogenesis; gastrointestinal tract morphogenesis
Parent terms: is a tube morphogenesis; part of digestive tract development
Child terms with annotated genes: foregut morphogenesis (2); cloaca development (11); embryonic digestive tract morphogenesis (3); endodermal digestive tract morphogenesis (1)
Aspect: biological process
Evidence codes: IMP mutant phenotype

Genes annotated directly (11):
- prkci (protein kinase C, iota): acts upstream of or within, IMP PMID:11591316
- utp25 (UTP25 small subunit processor component): acts upstream of or within, IMP PMID:16322560
- myh11a (myosin, heavy chain 11a, smooth muscle): acts upstream of or within, IMP PMID:15866162; IMP PMID:22973180
- dld (deltaD): acts upstream of or within, IMP PMID:15689380
- ddx46 (DEAD-box helicase 46): acts upstream of or within, IMP PMID:22442707
- chd8 (chromodomain helicase DNA binding protein 8): acts upstream of or within, IMP PMID:36375841
- rbm19 (RNA binding motif protein 19): acts upstream of or within, IMP PMID:12874115
- mib1 (MIB E3 ubiquitin protein ligase 1): acts upstream of or within, IMP PMID:15689380
- hnf1ba (HNF1 homeobox Ba): acts upstream of or within, IMP PMID:17632505
- chd7 (chromodomain helicase DNA binding protein 7): acts upstream of or within, IMP PMID:29660852
- pllp (plasmolipin): acts upstream of or within, IMP PMID:25706235

Further genes annotated to more specific terms (16):
- apc (APC regulator of WNT signaling pathway)
- cdx4 (caudal type homeobox 4)
- gldc (glycine decarboxylase)
- invs (inversin)
- nog3 (noggin 3)
- nphp4 (nephronophthisis 4)
- nr6a1a (nuclear receptor subfamily 6, group A, member 1a)
- nr6a1b (nuclear receptor subfamily 6, group A, member 1b)
- shha (sonic hedgehog signaling molecule a)
- slc12a3 (solute carrier family 12 member 3)
- slc20a1a (solute carrier family 20 member 1a)
- smo (smoothened, frizzled class receptor)
- tbx20 (T-box transcription factor 20)
- tcf21 (transcription factor 21)
- vangl2 (VANGL planar cell polarity protein 2)
- wtip (WT1 interacting protein)
